# SNU5

Organism: Homo sapiens
Source: Harmonizome dataset DepMap CRISPR Gene Dependency
Set type: cell line
Association: gene-cell line associations by sensitivity of cell line to gene knockdown
Measurement: relative cell proliferation

Genes (590):
TRMT10B, SMDT1, NSUN2, POLDIP3, TRIM40, DUS2, HSPA4, PCDH1, SLC13A4, TRMT10A, HECA, ZGLP1, RNF10, CMTM2, ZNF444, HYCC2, GSN, FAM47E, COX4I2, ANKRD40, GNGT2, RNASE2, TMEM229A, ATM, TCF20,
PTGIR, ITPA, SLC15A1, CLDN20, FAM124A, TRPM1, ADAMTS19, SAP30L, HPN, TNFRSF25, SLC30A5, PIF1, PUS3, UBXN10, TMEM174, SLC12A7, AKR1B1, COL8A1, TEF, FAM163B, TMEM213, GABRQ, CBLN3, RAB15, ZNF230,
GUCY2D, CRB2, BOD1L1, SPESP1, GGT7, TCEA3, FAM186B, CHMP1B, SHF, TMEM220, GPATCH8, TP53BP1, OR5K4, OR11H4, KCNN2, RGS20, RHNO1, SYPL2, ADAT1, IMPA2, NUDCD1, HERC2, IL18RAP, OPN1SW, NPAS1,
FAM107A, TRMT1L, RNASE4, TAS1R1, RASSF1, MORN5, OAS1, CNKSR1, TRMT1, FAM76A, KRT84, RGS10, HMG20A, TMEM247, OR5B2, TAS1R2, TRMT2A, NHERF2, USP6, NUMB, FCRL2, ERICH5, DDIT3, THUMPD1, ZNF428,
SFRP1, LRRC8A, TRPC7, DCK, FRZB, TAT, WRN, MTARC2, DUSP4, LCE4A, TUT7, MYL11, GALNT14, RNF166, CDC42EP1, SLC10A2, BABAM1, PTRH1, MDC1, C1QTNF6, GEN1, HSPH1, TMPRSS11B, AVPR1B, COX8A,
CEP44, PPP1R35, TCTN1, IL36G, IL1R2, DCBLD2, TRIOBP, CRY1, GRM8, SLC25A48, CCDC117, PTEN, TCEAL3, CEP63, CCSER2, FAM167B, OR2A5, APOL2, HBE1, NKX6-3, OR1L1, LZTFL1, KLK2, ANGPTL6, SHLD1,
ESRP2, OR9K2, DLK2, NFKBIB, RALGAPB, TCF23, OR7C2, GJA9, AMER3, IFNL3, LRRC26, PMEL, SNX20, ZG16B, OR51S1, GRIN2C, FZD2, LIG3, CNTRL, TMEM200B, SCAF4, DCAF17, GIMAP6, TPK1, ENGASE,
DUSP15, USHBP1, FAM187B, PUS7, PODXL2, PRDM8, ENPP5, KRT36, KLHL35, CWC27, TBX19, FAIM2, WDR86, ZNF229, PRDM6, EEF2K, ATG101, CNOT12, C1QTNF9B, MYOZ2, GDF5, SLC25A18, SCGB1D1, HORMAD2, ZNF737,
PCIF1, PDZK1IP1, LCE3D, TMPRSS3, MAZ, CSRNP1, STIP1, SERPINE3, CES2, PPFIBP2, VDR, FBXL19, OR7G1, GALNT6, SIM1, PITPNM3, PDE4C, ZFP30, TMEM127, TMEM252, USP17L10, APOE, ZNF98, SPZ1, POTEF,
ORMDL1, PNMT, AQP12B, CIB3, FANCC, SLC39A14, OR1M1, TRIT1, GGTLC1, HDGF, PENK, FCN1, WASF3, NUGGC, C5, PAIP1, KCTD6, BICDL2, IGLL1, ASAP2, GOLGA7, ATP6V0A4, SMARCA1, TRMT13, CCDC190,
DCLRE1C, SNCA, PPBP, RNF121, MSH3, OR2M2, TIGIT, HSP90AB1, ASS1, OR5L2, C1QTNF5, ENPEP, UNC5D, ZNF333, REG4, GLO1, LCE2D, MPHOSPH8, FBXL17, TMEM238, LIN37, IRX4, COMP, CDX4, BIN2,
PNRC1, CRYGC, ZBTB39, ZWILCH, PHOSPHO1, EOLA2, GK2, SASH1, RGL3, HOXB9, NAT9, OR6Q1, USB1, PYDC1, ABCC11, UNC119, CYS1, MYL4, USF2, CEP57, PUS7L, PTPRN2, ASPDH, SPINT2, RHAG,
SLC9A4, CEP295, ATP2B1, MYL9, DYRK2, PPM1M, ANKRD16, PRRX2, EVA1C, PTPN7, MMP15, PRM2, FUS, IGSF9, CSF3R, RBM18, RARRES2, NUDT11, YWHAB, NXNL1, CALCRL, LNP1, IL21R, ERCC1, LCK,
MAPKAPK3, ARID4B, OXCT2, LRRC4, RASL11B, EHD1, OR13C8, PLAAT4, MPP3, APLN, GPR108, TOMM70, PRSS21, MMP25, CACYBP, CHRNA7, PRKACA, NOXO1, ZNF285, SYT6, ARTN, PROCR, CALCOCO1, TAOK1, RP1,
CASP10, ZFP69B, CIP2A, UVRAG, STAT2, EPHA3, RAB42, TMEM170A, MAF, SPATA2, TRIP4, ADAM15, DAZAP1, TDP1, RNF114, XPR1, KCTD9, SPANXN5, SCGB1D4, RIOX2, ZC3H10, C5orf34, LEMD3, SLC35C1, PTGER1,
SND1, ANTXRL, NBN, CCL26, FOXA3, PAFAH2, TMEM132A, NOSIP, C1orf226, RPRD2, PNCK, RAB37, FBXL20, SNAP47, TMEM204, GAGE12H, GPR65, FUT6, RRAGD, CXCL1, OR10Z1, SPRYD3, ASB16, ZYX, LY6G5B,
HAPLN4, RTN1, AZIN2, CDRT15L2, VPS37C, CCR2, CRHR1, ZBTB26, RBM23, ZNF625, RETN, TUSC2, SHLD2, RIN3, SHBG, UBAP1L, DDX19A, KLRG2, RETNLB, RERE, RCVRN, ZNF213, TRMT2B, ROPN1B, PKD2,
MDK, USP3, FBXO7, AIFM3, DCTN1, AMBRA1, HOXD3, C6, PCDHGA2, CSPG4, PARP14, SPATA21, DOP1A, CD320, USP16, STAT4, SOD3, DYNC2I2, PLEKHS1, TRERF1, BASP1, HAAO, RAMP3, RBM5, PHETA2,
MAP3K9, ZNF607, CBX3, LIN28A, KCNJ4, PDCD10, NUCKS1, PPP6R3, RAET1L, SZRD1, GDF1, OR5H6, COL19A1, PLA2G4F, KRT77, THEM5, CRAMP1, SPATA32, COL17A1, VASN, RETREG3, DNAAF8, SIL1, ARK2C, PTP4A1,
AKR1B10, VMAC, MAGEA1, TREML4, CRABP2, MIIP, MSANTD3, SLX4, VWA1, GRHPR, MPO, ZNF24, DNAJB6, NAGS, DENND11, UBB, CHD8, ZNF740, FLVCR2, ARF5, OR4K14, AMACR, CLIC4, MIGA1, PITRM1,
PACSIN3, CST4, FBXO45, OAZ3, CSGALNACT1, KHDRBS1, RB1CC1, NDRG2, PKLR, OR4C6, ANKLE1, GABRB3, GCLC, AOC2, FCER1G, BPIFB2, RAD50, PROK2, SSH3, ANAPC13, CNKSR2, C18orf32, MGLL, BMF, AADACL4,
SOWAHD, ANXA9, LCE1B, LHX1, C3orf22, CENPQ, TIMM17A, HOXC8, FRMPD2, TRPC5, ZC3HC1, OLFML2B, IMPDH1, MYCBP, EPHB3, RABL6, ERCC4, SPNS3, NALF2, DAB2, CGREF1, PAPPA2, ANKRD54, YPEL4, SCML4,
CYSRT1, LYRM9, MEFV, FBF1, WNT10B, PET100, GCC2, SESN2, SDHAF2, PAPLN, SHISA2, C19orf84, CBX7, STARD7, SPTBN5, EPG5, ABL1, GJD4, THBS3, OR5K1, SACK1F, FLNC, EPYC, NRXN3, PUM1,
NFU1, NECAB3, GPR37L1, MYF5, CNTN3, XRCC4, HSBP1, AKR1B15, DHX30, TEX13B, MCPH1, GRK2, WNT2B, RND1, RTKN

Link: https://depmap.org/portal/cell_line/ACH-000303
